Relations of Homo sapiens RPL24 in MSigDB transcription factor motif sets, through Pathway Commons

RPL24 has its expression controlled by MAZ; ZEB1.